Set: organelle fusion
Species: Homo sapiens
Database: Harmonizome dataset GO Biological Process Annotations 2025
Description: The creation of a single organelle from two or more organelles. (Gene Ontology, GO_0048284)
Link: http://amigo.geneontology.org/amigo/term/GO:0048284
Set type: biological process
Association: gene-biological process associations from curated gene annotations
Measurement: association by literature curation

Genes (30):
BAX, BCL2A1, CHCHD3, CIDEA, CIDEB, CIDEC, CYP26C1, EEA1, FUNDC1, GDAP1, LDAH, MCL1, MED12, MFN1, MFN2, MIEF2, MIGA1, MIGA2, MIURF, NME3, PLD6, PNPLA2, RCC1L, STX3, STX4,
THG1L, TRABD, USP30, VPS11, VPS18
